Organism: Xenopus tropicalis
Source: Gene Ontology annotations
Aspect: molecular function
Evidence codes: IEA electronic annotation

Genes annotated directly (1):
- cd8b (CD8 subunit beta): enables, IEA

GO term: MHC class I protein binding
Binding to a major histocompatibility complex class I molecule; a set of molecules displayed on cell surfaces that are responsible for lymphocyte recognition and antigen presentation.
Identifier: GO:0042288
Synonyms: major histocompatibility complex class I binding
Parent terms: is a MHC protein binding
